# cytokinesis: decreased rate

Organism: Saccharomyces cerevisiae S288C
Source: Saccharomyces Genome Database phenotype annotations

The division of the cytoplasm and the plasma membrane of a cell and its separation into two daughter cells.

Genes whose perturbation gives this phenotype (1):
- LAS17 (actin-binding protein LAS17): null, classical genetics, permissive temperature (23°C), rate of cell separation decreased relative to wildtype; 40% PMID:9024694
